# fibrinogen

Organism: Homo sapiens
Source: Harmonizome dataset GAD Gene-Disease Associations
Set type: disease
Association: gene-disease associations curated from genetic association studies
Measurement: genetic association by data aggregation from genome-wide association and other genetic association studies

disease cluster belonging to disease group metabolic (Genetic Association Database)

Genes (90):
- FGA (fibrinogen alpha chain)
- F2R (coagulation factor II thrombin receptor)
- LPP (LIM domain containing preferred translocation partner in lipoma)
- CUX2 (cut like homeobox 2)
- UBE2H (ubiquitin conjugating enzyme E2 H)
- NAT9 (N-acetyltransferase 9)
- CNTNAP5 (contactin associated protein family member 5)
- UCHL3 (ubiquitin C-terminal hydrolase L3)
- TLCD4 (TLC domain containing 4)
- RBPJ (recombination signal binding protein for immunoglobulin kappa J region)
- CPS1 (carbamoyl-phosphate synthase 1)
- NLRP3 (NLR family pyrin domain containing 3)
- FRY (FRY microtubule binding protein)
- AKNAD1 (AKNA domain containing 1)
- ABCA12 (ATP binding cassette subfamily A member 12)
- ZRANB1 (zinc finger RANBP2-type containing 1)
- IRF1 (interferon regulatory factor 1)
- FAM184A (family with sequence similarity 184 member A)
- GUCY1A2 (guanylate cyclase 1 soluble subunit alpha 2)
- NAA35 (N-alpha-acetyltransferase 35, NatC auxiliary subunit)
- UTP6 (UTP6 small subunit processome component)
- CHN2 (chimerin 2)
- FGG (fibrinogen gamma chain)
- TPP2 (tripeptidyl peptidase 2)
- DCHS2 (dachsous cadherin-related 2)
- GCA (grancalcin)
- ASTN2 (astrotactin 2)
- SYNE1 (spectrin repeat containing nuclear envelope protein 1)
- LGI1 (leucine rich glioma inactivated 1)
- AFDN (afadin, adherens junction formation factor)
- KAZN (kazrin, periplakin interacting protein)
- SLC44A3 (solute carrier family 44 member 3)
- PIKFYVE (phosphoinositide kinase, FYVE-type zinc finger containing)
- WRNIP1 (WRN helicase interacting protein 1)
- NHERF1 (NHERF family PDZ scaffold protein 1)
- ZDHHC14 (zDHHC palmitoyltransferase 14)
- RUNX2 (RUNX family transcription factor 2)
- RABGAP1L (RAB GTPase activating protein 1 like)
- EIF4G3 (eukaryotic translation initiation factor 4 gamma 3)
- CNTN4 (contactin 4)
- ATG4C (autophagy related 4C cysteine peptidase)
- FARS2 (phenylalanyl-tRNA synthetase 2, mitochondrial)
- KCNQ1 (potassium voltage-gated channel subfamily Q member 1)
- ARFGEF3 (ARFGEF family member 3)
- AFF2 (ALF transcription elongation factor 2)
- UMODL1 (uromodulin like 1)
- PCDH10 (protocadherin 10)
- PHACTR2 (phosphatase and actin regulator 2)
- SGIP1 (SH3GL interacting endocytic adaptor 1)
- KLHL4 (kelch like family member 4)
- IQSEC1 (IQ motif and Sec7 domain ArfGEF 1)
- PLCH1 (phospholipase C eta 1)
- CARINH (colitis associated IRF1 antisense regulator of intestinal homeostasis)
- COL4A1 (collagen type IV alpha 1 chain)
- FGB (fibrinogen beta chain)
- VIT (vitrin)
- CTNND2 (catenin delta 2)
- IFT70A (intraflagellar transport 70A)
- SLC22A5 (solute carrier family 22 member 5)
- SLC22A4 (solute carrier family 22 member 4)
- UBE3D (ubiquitin protein ligase E3D)
- FHIT (fragile histidine triad diadenosine triphosphatase)
- RAB37 (RAB37, member RAS oncogene family)
- KCNMA1 (potassium calcium-activated channel subfamily M alpha 1)
- PROM1 (prominin 1)
- PCCB (propionyl-CoA carboxylase subunit beta)
- SLC16A7 (solute carrier family 16 member 7)
- CCDC180 (coiled-coil domain containing 180)
- PCSK2 (proprotein convertase subtilisin/kexin type 2)
- FBN3 (fibrillin 3)
- CD300LF (CD300 molecule like family member f)
- ANGEL1 (angel homolog 1)
- PTPRM (protein tyrosine phosphatase receptor type M)
- ERBB4 (erb-b2 receptor tyrosine kinase 4)
- CDH4 (cadherin 4)
- SEZ6L (seizure related 6 homolog like)
- PDE4B (phosphodiesterase 4B)
- FMN1 (formin 1)
- CNTN5 (contactin 5)
- ZNF423 (zinc finger protein 423)
- ATP6V0A4 (ATPase H+ transporting V0 subunit a4)
- IL6R (interleukin 6 receptor)
- SPOPL (speckle type BTB/POZ protein like)
- NR3C2 (nuclear receptor subfamily 3 group C member 2)
- ROBO2 (roundabout guidance receptor 2)
- RGS7BP (regulator of G protein signaling 7 binding protein)
- GALNTL6 (polypeptide N-acetylgalactosaminyltransferase like 6)
- LAMP2 (lysosome associated membrane protein 2)
- CAMTA1 (calmodulin binding transcription activator 1)
- GRIK2 (glutamate ionotropic receptor kainate type subunit 2)
